ZNF2 (zinc finger protein 2)
Homo sapiens, ChEA3 tissue library, brain

Content: genes co-expressed with the factor in samples of this tissue

Co-expressed genes (300):
PAX6, PTP4A1P4, RP11-12P19.2, RP1-3E10.2, RP11-113D6.10, RP11-93I21.2, ANXA8, CLEC4D, TNFRSF9, RP11-479O9.3, CLEC4E, AC117490.2, RP11-94P14.1, TRIM40, CTD-3105H18.5, AC079354.6, PARP15, RP11-440D17.6, MTNR1B, STRN3, C1orf56, ZNF286A, LSM12, SNTN, BCLAF1,
LGSN, RDH16, ANKRD10, AP002962.1, SHC4, ARID4B, EYA3, NDUFA3P4, RP11-572P18.1, RP11-515E23.1, PPP1CB, AKR1B15, PPWD1, TGIF2P1, SARNP, SAR1A, RP1-76C18.1, WTAP, ZNF135, TECRL, CABP4, RP11-286N22.8, IKZF3, POU2F3, GGT6,
ZNF7, EFCAB7, TOMM70, TBL1XR1, CSNK1A1, CAPZA1, RPL31P60, LDHAL6CP, MCOLN3, TXLNA, MCTP2, H3P6, HSPE1-MOB4, NPM1P47, EIF4E, ZNF286B, SRSF6, RP11-343H5.4, SET, PRPF40A, UBE2FP1, RP11-153M7.3, F2RL3, VNN3P, MLANA,
ILF2, NUP43, TMEM236, FNIP1, OR6R2P, ZFX, RP11-11M20.2, PTPN7, TMEM33, RP11-458D21.5, TRA2A, DCLRE1C, ADGRD1, UFSP2, NFKBIZ, TRBVB, NBPF14, ING3, ARGFXP2, TMEM184A, H2AZ1, RBM4, KLRK1, SKA2, ZNF518B,
THOC2, PAN3, ADNP, TMTC3, AIPL1, TOB1, TCF23, PSMB6, ANKLE1, DEFB118, FBXO48, MARCKSL1P2, MEMO1P3, KLRD1, TMEM45B, MRPL42, ALG10B, OCLN, RP11-460G11.2, SLFN12L, POTEC, CNOT9, C3orf70, DKK4, NHSL1,
LINC01347, GYG2P1, ZC3H11D, PDE6A, LINC02898, SLX4IP, HSPE1P26, CHP1, SNRPCP13, RP11-307A17.2, RNF2, MELK, HSD17B7, PSMA2, INSL6, IQCK, CTC-359D24.3, GADL1, USHBP1, CEACAM1, DPYSL2, RPL7P26, SAR1B, MTPAP, CKS2,
ACTBP11, NUSAP1, PSMA4, XKR5, AC007906.1, FYB2, PLIN5, ACSM2B, PIAS1, RP11-193H5.7, RP4-635E18.9, USP3, TOR1AIP2, LCLAT1, AC008072.1, ARHGAP19-SLIT1, ZNF160, GALR1, UGT2A1, SGPL1, STMN1, CFAP69, SLC22A25, SCIN, THUMPD1,
KCNE4, RPL18AP15, NDC80, CARD8, ZNF430, RPL7, TMEM154, DELEC1, EAF1, SP110, SULT1C5P, SRSF3, CCDC38, GUSBP2, C4orf36, SSR1, RIGI, RO60, PSMD11, AASS, TPI1, SLC35D4, CTCFL, EEF1A1P6, GPR4,
OR2X1P, SRGAP2B, KIR3DX1, MYO1F, KCNK6, LRRC74B, STXBP4, TMPRSS11B, ACTL11P, C2orf68, PSMB5, RRM1, ALPK1, SLC9A4, FANCD2, HYAL4, IAH1, WEE1, ARID2, KLHL33, CENPK, SLC15A1, C16orf54, CSTF1, HCAR1,
N4BP2, LYL1, DCUN1D1, EIF2S3, TTC39C, TRIM59, SIGLEC10, COPB1, ARHGAP15, SEC14L6, HYCC2, RP3-486I3.4, RP11-74M13.4, EFCAB3, NXNL2, FAM76A, SYCP1, ZNF432, RP11-749H20.3, NUP155, THRAP3, XRRA1, CATSPERB, ANKRD20A19P, SNRPE,
HINFP, ABCA17P, FCRL2, WASHC3, MDM4, RP11-3K24.2, PTGIR, NFIA, SEMA3A, MR1, CYSLTR1, EFCAB5, ARL17B, PRDM7, RP11-613M5.2, CHRM5, ETNK1, GTF2IP7, ZNF490, SNX27, SACK1F, OLA1P3, WNK3, MORF4L1, DDX5,
ZNF284, RASEF, KIAA2012, CCL28, KCP, ANP32E, MRPS31P5, TMEM182, CASP2, LY9, PCMTD1, CLEC17A, ERVMER34-1, RP11-358L22.2, CTD-2554C21.2, ZNF85, RP11-386I23.1, LYSMD1, RP11-490K7.4, ASAP1, TRIM51HP, GLCCI1, ERO1A, SLIRP-OT1, NIBAN3
